Organism: Danio rerio
Source: FishEnrichr library GO Biological Process GeneRIF Predicted zscore
Set type: genes predicted for the term from their co-expression with genes already linked to it

Genes (68):
abrab, aicda, amh, asic1a, avpr1ab, cc2d2a, clcn2b, cnr1, crb3a, crispld2, cxcr2, cyp19a1a, cyp21a2, dnaaf11, draxina, egfra, elovl5, fgf1a, fgf23, fosab, galr2b, gbp4, gcgrb, gdnfa, hcrt,
hsp70.3, hsp90aa1.2, ifng1r, jdp2b, ldb2a, LOC100149700, ly86, mboat4, mef2cb, mespaa, mmachc, mtf1, mthfd1a, mul2, musk, myod1, ndr2, nkx2-5, npas4l, nphs1, nr4a3, nr5a1a, pcdh15a, popdc1, popdc2,
pth1b, reep6, scube1, sim1a, slc4a1b, smad7, sox17, spred2b, spry4, tcf21, tfpi2, tgfb1a, tmem41b, tshz3b, twsg1a, vegfd, wt1a, znf385c

Gene set: forebrain neuron differentiation (GO:0021879)
